Gene set: PMC8987207-DataSheet 1.xls-Immgen Fig 1F-DN3-4 ISP UP
Species: Homo sapiens
Database: Enrichr library Rummagene signatures
Study: PMC8987207
Set type: gene sets mined from supplementary tables of open-access papers
Resource: https://rummagene.com/

Labelled up (76):
RPL15, FAS, BCL2L1, ACTR6, COX6A1, SP4, CDC25C, IMPDH2, CCNB1, PHLDA1, RPSA2, CCNG2, TTK, NIPBL, RORC, RPL31, SRSF9, YME1L1, FIGNL1, RAD51, COX7C, IFIT2, RPS19, LYST, HASPIN,
SERF2, KLHL27, RPA3, RPL11, VDAC3, MAN1A2, ARF6, BCL6, ZDHHC2, BARD1, RAG1, ARSI, TUBB2A, RPS4X, POLA1, CDC7, RNF7, GET3, WDR26, CENPE, DEPDC1, CYCS, CDKN1B, RCBTB2, NDUFB10,
PAFAH1B1, CDKN2C, ETFA, FUNDC2, ASPM, DNAJC10, STRN, RB1CC1, RPSA, RPS8, RPL22L1, GANAB, SH2D1A, RPS21, ESCO1, VTI1B, RTTN, RPS23, RPL13, KIF18A, RPL23A, TCEAL9, CCR9, COX5A, STAG2,
BUB1
